cortisol dehydrogenase (NADP+) activity
Bos taurus, Gene Ontology annotations

Catalysis of the reaction: cortisol + NADP+ = cortisone + NADPH + H+.

Identifier: GO:0102196
Parent terms: is a 11-beta-hydroxysteroid dehydrogenase (NADP+) activity
Aspect: molecular function
Evidence codes: IEA electronic annotation; ISS sequence or structural similarity

Genes annotated directly (1):
- HSD11B1L (hydroxysteroid 11-beta dehydrogenase 1 like): enables, ISS; IEA
